Set: 16627760-Table1b
Species: Homo sapiens
Database: Enrichr library GeneSigDB
Study: PMID:16627760
Set type: gene signatures transcribed from tables of published papers
Resource: https://pubmed.ncbi.nlm.nih.gov/22110038/

Genes (53):
- ZDHHC11B (zDHHC palmitoyltransferase 11B (putative))
- AC018738.2
- RPL13AP5 (ribosomal protein L13a pseudogene 5)
- RPS5 (ribosomal protein S5)
- RAB14 (RAB14, member RAS oncogene family)
- FAU (FAU ubiquitin like and ribosomal protein S30 fusion)
- NDRG1 (N-myc downstream regulated 1)
- EMP1 (epithelial membrane protein 1)
- TOMM20 (translocase of outer mitochondrial membrane 20)
- TMEM87A (transmembrane protein 87A)
- AC008038.1
- ITGA6 (integrin subunit alpha 6)
- CD69 (CD69 molecule)
- ALX4 (ALX homeobox 4)
- VAMP3 (vesicle associated membrane protein 3)
- SYPL1 (synaptophysin like 1)
- RP11-146N23.1
- EEF2 (eukaryotic translation elongation factor 2)
- RPL5 (ribosomal protein L5)
- KLF10 (KLF transcription factor 10)
- RPS19 (ribosomal protein S19)
- TPT1 (tumor protein, translationally-controlled 1)
- AC011247.2
- STAM (signal transducing adaptor molecule)
- EIF4BP6 (eukaryotic translation initiation factor 4B pseudogene 6)
- AKAP13 (A-kinase anchoring protein 13)
- IL12RB1 (interleukin 12 receptor subunit beta 1)
- TBC1D15 (TBC1 domain family member 15)
- EIF3D (eukaryotic translation initiation factor 3 subunit D)
- MXRA7 (matrix remodeling associated 7)
- RPS16 (ribosomal protein S16)
- RPL13 (ribosomal protein L13)
- CTB-33G10.1
- RSL24D1 (ribosomal L24 domain containing 1)
- SNORD58
- RAB1A (RAB1A, member RAS oncogene family)
- CTDSPL (CTD small phosphatase like)
- RPL37A (ribosomal protein L37a)
- RPL27 (ribosomal protein L27)
- RNF139 (ring finger protein 139)
- RPL22 (ribosomal protein L22)
- CLEC2B (C-type lectin domain family 2 member B)
- CDC42EP3 (CDC42 effector protein 3)
- AC009245.3
- TMED2 (transmembrane p24 trafficking protein 2)
- SLC38A2 (solute carrier family 38 member 2)
- RP11-122C9.1
- EIF3L (eukaryotic translation initiation factor 3 subunit L)
- MACO1 (macoilin 1)
- RPS20 (ribosomal protein S20)
- FXYD5 (FXYD domain containing ion transport regulator 5)
- CD34 (CD34 molecule)
- OLFML2A (olfactomedin like 2A)
